Organism: Homo sapiens
Source: Rat Genome Database Pathway Ontology annotations
Evidence codes: EXP inferred from experiment

Genes annotated directly: EXP from SMPDB (37):
- NUDT5 (nudix hydrolase 5)
- PDE10A (phosphodiesterase 10A)
- RRM2 (ribonucleotide reductase regulatory subunit M2)
- NUDT2 (nudix hydrolase 2)
- ENTPD5 (ectonucleoside triphosphate diphosphohydrolase 5)
- PRPS1L1 (phosphoribosyl pyrophosphate synthetase 1 like 1)
- GMPS (guanosine monophosphate synthase)
- ATIC (5-aminoimidazole-4-carboxamide ribonucleotide formyltransferase/IMP cyclohydrolase)
- GUCY1A2 (guanylate cyclase 1 soluble subunit alpha 2)
- NT5C2 (5'-nucleotidase, cytosolic II)
- DGUOK (deoxyguanosine kinase)
- AMPD1 (adenosine monophosphate deaminase 1)
- ADSL (adenylosuccinate lyase)
- HPRT1 (hypoxanthine phosphoribosyltransferase 1)
- GDA (guanine deaminase)
- PAICS (phosphoribosylaminoimidazole carboxylase and phosphoribosylaminoimidazolesuccinocarboxamide synthase)
- PFAS (phosphoribosylformylglycinamidine synthase)
- GMPR (guanosine monophosphate reductase)
- GART (phosphoribosylglycinamide formyltransferase, phosphoribosylglycinamide synthetase, phosphoribosylaminoimidazole synthetase)
- PPAT (phosphoribosyl pyrophosphate amidotransferase)
- ENTPD8 (ectonucleoside triphosphate diphosphohydrolase 8)
- ATAD1 (ATPase family AAA domain containing 1)
- ADCY10 (adenylate cyclase 10)
- AK1 (adenylate kinase 1)
- XDH (xanthine dehydrogenase)
- TXN (thioredoxin)
- RRM1 (ribonucleotide reductase catalytic subunit M1)
- ADA (adenosine deaminase)
- NME6 (NME/NM23 nucleoside diphosphate kinase 6)
- PDE4D (phosphodiesterase 4D)
- GUK1 (guanylate kinase 1)
- APRT (adenine phosphoribosyltransferase)
- ADSS2 (adenylosuccinate synthase 2)
- PNP (purine nucleoside phosphorylase)
- GUCY1B1 (guanylate cyclase 1 soluble subunit beta 1)
- IMPDH1 (inosine monophosphate dehydrogenase 1)
- ITPA (inosine triphosphatase)

Pathway: Lesch-Nyhan syndrome pathway
An inherited disorder with several psychomotor phenotypes resulting from altered purine metabolism, particularly the salvage pathway, due to defects in the hypoxanthine phosphoribosyltransferase 1 (HPRT1) gene, located on the X chromosome.
Identifier: PW:0001879
Synonyms: complete hypoxanthine-guanine phosphoribosyltransferase deficiency pathway; deficiency of IMP pyrophosphorylase pathway; HG-PRT deficiency pathway; hypoxanthine guanine phosphoribosyltransferase deficiency pathway; X-linked hyperuricemia pathway
Parent terms: is a inborn error of brain metabolic pathway; is a inborn error of purine-pyrimidine metabolism pathway; is a X-linked intellectual disability pathway
